ZNF275 (zinc finger protein 275)
Homo sapiens, ChEA3 tissue library, brain

Content: genes co-expressed with the factor in samples of this tissue

Co-expressed genes (300):
PEA15, SCD5, CORO2B, ATP1B2, NLGN3, FAM168A, MAP4, RAB6A, PCDHGC3, PDE4B, MT-ND4, PPP2CB, GPM6B, NFIX, ZBTB4, CLIP2, GDI1, ATN1, MTSS2, UBL3, RUSF1, ADD1, SCRN1, NRBP2, SCARB2,
GTF2IP4, SEZ6L, KCNJ10, FAM131B, TIMP2, NACC2, RAB31, LRP1, AP2B1, NLGN2, MT-ATP6, GNB1, PSAP, CDC50A, SPOCK1, OLFM2, MEGF8, RTN4, PTPRZ1, PSD2, DTNA, NRXN2, CTNND2, BAALC, GABBR1,
RHOB, ARHGAP31, ACO2, SLC1A3, KCNIP1, DENND5A, NEURL4, ABCA3, DYNC1LI2, MT-CO1, DIP2B, SEPTIN3, THRA, TRIB2, ITPKB, TNPO2, ITM2C, MTCL2, PRRC2A, SYT11, SFXN3, AHCYL1, NDFIP1, MT-ND2, PIP4K2B,
DDX17, PPP1R9B, SARAF, BACE1, NUMA1, PRKCA, S100B, LSAMP, CADM3, DAB2IP, ZSWIM8, SREBF2, USP11, ZCCHC24, ARHGAP23, KCND3, DKK3, BHLHE41, TPP1, APP, MLC1, CLIP3, UBA1, CADM4, MINK1,
MT-CYB, SLC6A1, KAT2B, SUN2, FXYD6, ARNT2, PDZD4, CALCOCO1, SLC4A4, SEPTIN7, CLDND1, ZC3H7B, ASTN1, MEGF9, TFE3, SAMD14, GATM, CLU, EXOC7, MLLT6, DLG4, NOMO1, ATP6AP1, KIF1A, TMEM94,
DTX3, TOM1L2, PJA2, ATP2A2, GRINA, HTRA1, SORT1, MEF2D, TMEM151B, LANCL1, GNAO1, APLP2, MAPK8IP3, ADCYAP1R1, TMBIM6, IDS, RUSC2, SYNM, TSPAN5, GRIK5, IL6ST, MIR9-1HG, PHLDB1, ABAT, ENO2,
HDAC5, ATP1A2, LRP4, RBL2, ARHGEF17, GGT7, DNER, MAPK8IP1, GPR162, KLF9, AARS1, NISCH, CACNG7, RAP2A, PINK1, SCD, SPRY2, PPP2R5B, CLSTN3, APBB1, CPNE5, JAZF1, ANAPC2, CPE, ADAR,
SBF1, ZBTB47, NCAM1, GRK2, CD99L2, MGRN1, SH3BP5, CTIF, RAB15, C2orf72, SELENON, SLC22A17, GIT1, MAPT, SPTAN1, ITPRID2, ETV1, PIP5K1C, EVI5L, NR3C1, CIC, ADGRL1, FKBP8, SGSM2, ARHGEF2,
WNK1, ADGRB2, SDC3, MAN2A2, TGOLN2, SV2A, ITGAV, ARHGEF25, GABARAPL1, ADORA1, RTN3, DCTN1, NDRG2, NTM, ABLIM3, ST6GALNAC6, MGAT5, KIF3C, AGT, APLP1, SPEG, SCAMP5, CLSTN1, ATP9A, SPOCK2,
ATP1A1, MT-ND5, GNAS, COLGALT2, TNXB, CPEB2, SERINC1, NYAP1, MADD, COBL, BRSK1, KCNIP2, TRIM47, ATP2B4, ATP6V1G2, SIRPA, PICALM, GLUD1, ATP1A3, MFN2, SCAF1, ZER1, YWHAG, BHLHE40, ISY1-RAB43,
JPH4, PNPLA6, ZMYND11, KIF5C, UBE2H, KBTBD11, CEP170B, CLCN4, NDRG4, PBXIP1, KLC2, PTK2B, ANXA6, SORBS1, ARHGEF7, FAM107A, PCDH10, POLR2A, MAPK1, AP2M1, SLC6A11, OGFRL1, CNTNAP1, LENG8, ITM2B,
FLOT2, GNL1, OCRL, LHFPL4, MT-ND4L, DNAJB2, MTSS1, NECAP1, TESK1, DNAJC5, MAOB, TLE5, MT-CO2, HK1, JADE2, MAN2C1, USP20, ATXN1, IQSEC1, APBA1, PYGB, ARF3, FAM8A1, HID1, SNAP91
